# auxotrophy (myo-inositol) (part 1 of 2)

Organism: Saccharomyces cerevisiae S288C
Source: Saccharomyces Genome Database phenotype annotations

Genes whose perturbation gives this phenotype (411):
- CUP9: null, homozygous diploid, systematic mutation set PMID:21136082
- SPA2: null, homozygous diploid, systematic mutation set PMID:21136082
- RRT12: null, homozygous diploid, systematic mutation set PMID:21136082
- RSC2: null, homozygous diploid, systematic mutation set PMID:21136082
- PBS2: null, homozygous diploid, systematic mutation set PMID:21136082
- SVF1: null, homozygous diploid, systematic mutation set PMID:21136082
- HDA3: null, homozygous diploid, systematic mutation set PMID:21136082
- MMS22: null, homozygous diploid, systematic mutation set PMID:21136082
- NUP188: null, homozygous diploid, systematic mutation set PMID:21136082
- SRC1: null, homozygous diploid, systematic mutation set PMID:21136082
- PGD1: null, homozygous diploid, systematic mutation set PMID:21136082
- FKS1: null, homozygous diploid, systematic mutation set PMID:21136082
- SAP155: null, homozygous diploid, systematic mutation set PMID:21136082
- MSH2: null, homozygous diploid, systematic mutation set PMID:21136082
- PAR32: null, homozygous diploid, systematic mutation set PMID:21136082
- IRE1: null, classical genetics PMID:15371354
- PDB1: null, homozygous diploid, systematic mutation set PMID:21136082
- COG5: null, homozygous diploid, systematic mutation set PMID:21136082
- SHO1: null, homozygous diploid, systematic mutation set PMID:21136082
- VAC8: null, homozygous diploid, systematic mutation set PMID:21136082
- CNE1 (calnexin): null, homozygous diploid, systematic mutation set PMID:21136082
- TGS1: null, homozygous diploid, systematic mutation set PMID:21136082
- GPM2: null, homozygous diploid, systematic mutation set PMID:21136082
- RRF1 (Rrf1p): null, homozygous diploid, systematic mutation set PMID:21136082
- GYP1: null, homozygous diploid, systematic mutation set PMID:21136082
- CLN3: null, homozygous diploid, systematic mutation set PMID:21136082
- PRO1: null, homozygous diploid, systematic mutation set PMID:21136082
- STE50: null, homozygous diploid, systematic mutation set PMID:21136082
- SND3: null, homozygous diploid, systematic mutation set PMID:21136082
- VPS60 (Vps60p): null, homozygous diploid, systematic mutation set PMID:21136082
- RPL43A: null, homozygous diploid, systematic mutation set PMID:21136082
- SAE2: null, homozygous diploid, systematic mutation set PMID:21136082
- SHP1 (protein phosphatase regulator SHP1): null, homozygous diploid, systematic mutation set PMID:21136082
- GRE3: null, homozygous diploid, systematic mutation set PMID:21136082
- RMD8: null, homozygous diploid, systematic mutation set PMID:21136082
- VID28: null, homozygous diploid, systematic mutation set PMID:21136082
- PAF1: null, classical genetics, leaky PMID:12395202
- HSP30: null, homozygous diploid, systematic mutation set PMID:21136082
- RMD1: null, homozygous diploid, systematic mutation set PMID:21136082
- SCS7 (fatty acid alpha-hydroxylase): null, homozygous diploid, systematic mutation set PMID:21136082
- RPB9: null, classical genetics, leaky PMID:12395202
- FAR8 (Far8p): null, homozygous diploid, systematic mutation set PMID:21136082
- YAP1802: null, homozygous diploid, systematic mutation set PMID:21136082
- ERG4: null, homozygous diploid, systematic mutation set PMID:21136082
- LEO1: null, homozygous diploid, systematic mutation set PMID:21136082
- SDD3: null, homozygous diploid, systematic mutation set PMID:21136082
- SKT5: null, homozygous diploid, systematic mutation set PMID:21136082
- INO80 (chromatin-remodeling ATPase INO80): null, classical genetics PMID:17681272
- GNT1: null, homozygous diploid, systematic mutation set PMID:21136082
- SMY1: null, homozygous diploid, systematic mutation set PMID:21136082
- NPL3: null, homozygous diploid, systematic mutation set PMID:21136082
- HOC1: null, homozygous diploid, systematic mutation set PMID:21136082
- ARF1: null, homozygous diploid, systematic mutation set PMID:21136082
- NIP100 (Nip100p): null, homozygous diploid, systematic mutation set PMID:21136082
- RPI1: null, homozygous diploid, systematic mutation set PMID:21136082
- NCS2 (Ncs2p): null, homozygous diploid, systematic mutation set PMID:21136082
- HSM3: null, homozygous diploid, systematic mutation set PMID:21136082
- SBE2: null, homozygous diploid, systematic mutation set PMID:21136082
- YEF1: null, homozygous diploid, systematic mutation set PMID:21136082
- PEX30: null, homozygous diploid, systematic mutation set PMID:21136082
- MEH1: null, homozygous diploid, systematic mutation set PMID:21136082
- LCB3: null, homozygous diploid, systematic mutation set PMID:21136082
- PKR1: null, homozygous diploid, systematic mutation set PMID:21136082
- PMP3 (Pmp3p): null, homozygous diploid, systematic mutation set PMID:21136082
- PAH1: overexpression, classical genetics PMID:16968695
- PAL1: null, homozygous diploid, systematic mutation set PMID:21136082
- CAF4: null, homozygous diploid, systematic mutation set PMID:21136082
- VID22: null, homozygous diploid, systematic mutation set PMID:21136082
- VMA7: null, homozygous diploid, systematic mutation set PMID:21136082
- GET1: null, homozygous diploid, systematic mutation set PMID:21136082
- SEC13: conditional, classical genetics, semi-permissive temperature (30°C) PMID:15371354
- YPT6 (Rab family GTPase YPT6): null, homozygous diploid, systematic mutation set PMID:21136082
- MDM34: null, homozygous diploid, systematic mutation set PMID:21136082
- BPT1: null, homozygous diploid, systematic mutation set PMID:21136082
- APT1 (adenine phosphoribosyltransferase APT1): null, homozygous diploid, systematic mutation set PMID:21136082
- PAA1: null, homozygous diploid, systematic mutation set PMID:21136082
- RPP1B: null, homozygous diploid, systematic mutation set PMID:21136082
- SWD1: null, homozygous diploid, systematic mutation set PMID:21136082
- SGV1: conditional, classical genetics, permissive temperature (30°C) PMID:8293972; reduction of function, classical genetics PMID:8293972
- RPS16B: null, homozygous diploid, systematic mutation set PMID:21136082
- INO4: unspecified, classical genetics PMID:6392853; unspecified, classical genetics PMID:17249096
- ALT1: null, homozygous diploid, systematic mutation set PMID:21136082
- DFM1: null, homozygous diploid, systematic mutation set PMID:21136082
- VMS1: null, homozygous diploid, systematic mutation set PMID:21136082
- KCS1: null, homozygous diploid, systematic mutation set PMID:21136082
- SAK1: null, homozygous diploid, systematic mutation set PMID:21136082
- UBP14: null, homozygous diploid, systematic mutation set PMID:21136082
- LEM3: null, homozygous diploid, systematic mutation set PMID:21136082
- PHO86: null, homozygous diploid, systematic mutation set PMID:21136082
- SNA3: null, homozygous diploid, systematic mutation set PMID:21136082
- OPT1: null, homozygous diploid, systematic mutation set PMID:21136082
- VPS64: null, homozygous diploid, systematic mutation set PMID:21136082
- CTR9: null, classical genetics, leaky PMID:12395202
- KNS1: null, homozygous diploid, systematic mutation set PMID:21136082
- NRG1: null, homozygous diploid, systematic mutation set PMID:21136082
- RPL20A: null, homozygous diploid, systematic mutation set PMID:21136082
- ETR1: null, homozygous diploid, systematic mutation set PMID:21136082
- STP4 (Stp4p): null, homozygous diploid, systematic mutation set PMID:21136082
- COG6: null, homozygous diploid, systematic mutation set PMID:21136082
- SPT8: null, homozygous diploid, systematic mutation set PMID:21136082
- CST6: null, homozygous diploid, systematic mutation set PMID:21136082
- HPR1: null, classical genetics, leaky PMID:12395202
- PML1: null, homozygous diploid, systematic mutation set PMID:21136082
- RPL27A: null, homozygous diploid, systematic mutation set PMID:21136082
- GAS1: null, homozygous diploid, systematic mutation set PMID:21136082
- CWC21 (U2-type spliceosomal complex subunit CWC21): null, homozygous diploid, systematic mutation set PMID:21136082
- ERG2: null, homozygous diploid, systematic mutation set PMID:21136082
- TDA5: null, homozygous diploid, systematic mutation set PMID:21136082
- RPS9B: null, homozygous diploid, systematic mutation set PMID:21136082
- DPL1: null, homozygous diploid, systematic mutation set PMID:21136082
- LST4: null, homozygous diploid, systematic mutation set PMID:21136082
- LDB19: null, homozygous diploid, systematic mutation set PMID:21136082
- SCJ1: null, homozygous diploid, systematic mutation set PMID:21136082
- YBP2: null, homozygous diploid, systematic mutation set PMID:21136082
- RTT103: null, homozygous diploid, systematic mutation set PMID:21136082
- SPC2: null, homozygous diploid, systematic mutation set PMID:21136082
- FBP26: null, homozygous diploid, systematic mutation set PMID:21136082
- LOA1: null, homozygous diploid, systematic mutation set PMID:21136082
- DRS2: null, homozygous diploid, systematic mutation set PMID:21136082
- SPE1: null, homozygous diploid, systematic mutation set PMID:21136082
- CDC73: null, homozygous diploid, systematic mutation set PMID:21136082
- OAF1: null, homozygous diploid, systematic mutation set PMID:21136082
- BUD16: null, homozygous diploid, systematic mutation set PMID:21136082
- RPH1: null, homozygous diploid, systematic mutation set PMID:21136082
- UBP6 (ubiquitin-specific protease UBP6): null, homozygous diploid, systematic mutation set PMID:21136082
- SPF1: null, homozygous diploid, systematic mutation set PMID:21136082
- PIK1: conditional, classical genetics, permissive temperature PMID:10587649
- GAL83: null, homozygous diploid, systematic mutation set PMID:21136082
- GET2 (GET complex subunit GET2): null, homozygous diploid, systematic mutation set PMID:21136082
- GCN5: null, homozygous diploid, systematic mutation set PMID:21136082
- GCN2: null, homozygous diploid, systematic mutation set PMID:21136082
- ESC2: null, homozygous diploid, systematic mutation set PMID:21136082
- MTH1: null, homozygous diploid, systematic mutation set PMID:21136082
- ELP6: null, homozygous diploid, systematic mutation set PMID:21136082
- PTC1 (type 2C protein phosphatase PTC1): null, homozygous diploid, systematic mutation set PMID:21136082
- CHS7: null, homozygous diploid, systematic mutation set PMID:21136082
- EMA17 (Ema17p): null, homozygous diploid, systematic mutation set PMID:21136082
- UBI4: null, homozygous diploid, systematic mutation set PMID:21136082
- RPL35A: null, homozygous diploid, systematic mutation set PMID:21136082
- MCK1 (serine/threonine/tyrosine protein kinase MCK1): null, homozygous diploid, systematic mutation set PMID:21136082
- RTG1: null, homozygous diploid, systematic mutation set PMID:21136082
- VPH1 (H(+)-transporting V0 sector ATPase subunit a): null, homozygous diploid, systematic mutation set PMID:21136082
- ALG9: null, homozygous diploid, systematic mutation set PMID:21136082
- ERV14: null, homozygous diploid, systematic mutation set PMID:21136082
- YPC1: null, homozygous diploid, systematic mutation set PMID:21136082
- IRC4: null, homozygous diploid, systematic mutation set PMID:21136082
- VTS1: null, homozygous diploid, systematic mutation set PMID:21136082
- ARG82: null, homozygous diploid, systematic mutation set PMID:21136082
- SMI1: null, homozygous diploid, systematic mutation set PMID:21136082
- SLM3: null, homozygous diploid, systematic mutation set PMID:21136082
- VMA22 (Vma22p): null, homozygous diploid, systematic mutation set PMID:21136082
- HAC1: null, classical genetics PMID:15371354; unspecified, classical genetics PMID:7959019
- STB5: null, homozygous diploid, systematic mutation set PMID:21136082
- MDY2: null, homozygous diploid, systematic mutation set PMID:21136082
- YPK2: null, homozygous diploid, systematic mutation set PMID:21136082
- MSN5 (karyopherin MSN5): null, homozygous diploid, systematic mutation set PMID:21136082
- SNF2: null, classical genetics PMID:17681272
- MXR2: null, homozygous diploid, systematic mutation set PMID:21136082
- NBP2: null, homozygous diploid, systematic mutation set PMID:21136082
- ADA2: null, homozygous diploid, systematic mutation set PMID:21136082
- SPE2: null, homozygous diploid, systematic mutation set PMID:21136082
- KEX1: null, homozygous diploid, systematic mutation set PMID:21136082
- RAD23: null, homozygous diploid, systematic mutation set PMID:21136082
- RUD3: null, homozygous diploid, systematic mutation set PMID:21136082
- IES2: null, homozygous diploid, systematic mutation set PMID:21136082
- RSC1: null, homozygous diploid, systematic mutation set PMID:21136082
- MDM35: null, homozygous diploid, systematic mutation set PMID:21136082
- SLG1: null, homozygous diploid, systematic mutation set PMID:21136082
- RPL22A: null, homozygous diploid, systematic mutation set PMID:21136082
- SAC1: conditional, classical genetics, permissive temperature (26°C) PMID:8314848; conditional, classical genetics, elevated temperature (38°C) PMID:11514624; null, classical genetics PMID:10397762
- OYE2 (NADPH dehydrogenase): null, homozygous diploid, systematic mutation set PMID:21136082
- VMA2: null, homozygous diploid, systematic mutation set PMID:21136082
- EDE1: null, homozygous diploid, systematic mutation set PMID:21136082
- VAN1 (Van1p): null, homozygous diploid, systematic mutation set PMID:21136082
- URE2 (glutathione peroxidase): null, homozygous diploid, systematic mutation set PMID:21136082
- YEA4: null, homozygous diploid, systematic mutation set PMID:21136082
- VMA8 (H(+)-transporting V1 sector ATPase subunit D): null, homozygous diploid, systematic mutation set PMID:21136082
- TRM9: null, homozygous diploid, systematic mutation set PMID:21136082
- FAB1: null, homozygous diploid, systematic mutation set PMID:21136082
- NHP10: null, homozygous diploid, systematic mutation set PMID:21136082
- HOP1: null, homozygous diploid, systematic mutation set PMID:21136082
- RPN4: null, homozygous diploid, systematic mutation set PMID:21136082
- SEC22: null, homozygous diploid, systematic mutation set PMID:21136082
- RPS19A: null, homozygous diploid, systematic mutation set PMID:21136082
- HEL2: null, homozygous diploid, systematic mutation set PMID:21136082
- NCS6: null, homozygous diploid, systematic mutation set PMID:21136082
- YMR099C: null, homozygous diploid, systematic mutation set PMID:21136082
- HOG1: null, homozygous diploid, systematic mutation set PMID:21136082
- LTE1: null, homozygous diploid, systematic mutation set PMID:21136082
- MSN1: null, homozygous diploid, systematic mutation set PMID:21136082
- IES5: null, homozygous diploid, systematic mutation set PMID:21136082
- SDC1: null, homozygous diploid, systematic mutation set PMID:21136082
- IDP1: null, homozygous diploid, systematic mutation set PMID:21136082
- PYC1: null, homozygous diploid, systematic mutation set PMID:21136082
- YOS9: null, homozygous diploid, systematic mutation set PMID:21136082
- AVO2: null, homozygous diploid, systematic mutation set PMID:21136082
- MKK2: null, homozygous diploid, systematic mutation set PMID:21136082
- RPE1: null, homozygous diploid, systematic mutation set PMID:21136082
- DIT1: null, homozygous diploid, systematic mutation set PMID:21136082
- POC4: null, homozygous diploid, systematic mutation set PMID:21136082
- RPL19B (60S ribosomal protein eL19 RPL19B): null, homozygous diploid, systematic mutation set PMID:21136082
- UBX2 (Ubx2p): null, homozygous diploid, systematic mutation set PMID:21136082
- MNN2: null, homozygous diploid, systematic mutation set PMID:21136082
- SNF3: null, homozygous diploid, systematic mutation set PMID:21136082

Parent terms: is a auxotrophy
